Organism: Homo sapiens
Source: miEAA, miRTarBase mature

microRNAs (3):
hsa-let-7d-5p, hsa-miR-1-3p, hsa-miR-155-5p

microRNA set: CBR4
